# positive regulation of trehalose catabolic process

Organism: Saccharomyces cerevisiae S288C
Source: Gene Ontology annotations
Aspect: biological process
Evidence codes: IGI genetic interaction; IMP mutant phenotype

Any process that activates or increases the frequency, rate or extent of trehalose catabolic process.

Genes annotated directly (1):
- CDC28 (cyclin-dependent serine/threonine-protein kinase CDC28): involved in, IGI with NTH1 PMID:27203179; IMP PMID:27203179

Identifier: GO:1901319
Synonyms: activation of mycose catabolic process; activation of mycose catabolism; activation of mykose catabolic process; activation of mykose catabolism; activation of trehalose breakdown; activation of trehalose catabolism
Parent terms: is a positive regulation of catabolic process; is a regulation of carbohydrate catabolic process; is a positive regulation of carbohydrate metabolic process; is a regulation of trehalose metabolic process
Regulates: positively regulates trehalose catabolic process
